Toll like receptor signaling related to MyD88
Homo sapiens, Harmonizome dataset WikiPathways Pathways 2024

Link: https://www.wikipathways.org/pathways/WP3858.html
Set type: pathway
Association: protein-pathway associations from curated pathways
Measurement: association by literature curation

Genes (31):
CHUK IKBKB IKBKE IKBKG IRAK1 IRAK4 IRF3 IRF7 MAPK1 MYD88 NFKB1 NFKB2 REL RELA RELB TBK1 TICAM1 TICAM2 TIRAP TLR1 TLR2 TLR3 TLR4 TLR5 TLR6
TLR7 TLR8 TLR9 TOLLIP TRAF3 TRAF6
